Gene list: PMC4418598-pone.0125718.s009.xlsx-DOWNREG SMAD2 3 SMAD4 TRANSCRIP-GENE SYMBOL SMAD4
Species: Homo sapiens
Database: Enrichr library Rummagene transcription factors
Study: PMC4418598
Set type: gene sets mined from supplementary tables of open-access papers
Resource: https://rummagene.com/

Genes (19):
UBA52, SMAD3, PPM1A, SMAD2, USP9X, RPS27A, TGIF2, TGIF1, UBE2D3, SKI, UBE2D1, SMAD4, SMURF2, PARP1, HDAC1, TRIM33, NCOR2, NCOR1, SKIL
